PMC10247733-41408 2023 863 MOESM2 ESM.pdf-511-THAP6 THAP6
Homo sapiens, Enrichr library Rummagene transcription factors

Study: PMC10247733
Set type: gene sets mined from supplementary tables of open-access papers
Resource: https://rummagene.com/

Genes (34):
THOC3 THBS1 THRB THRSP THBS3 THSD1 THBS4 THOC1 THEMIS THSD4 THG1L THBD THUMPD2 THTPA THNSL1 THOC7 THBS2 THUMPD1 THRAP3 THOP1 THEMIS2 THNSL2 THOC6 THAP7 THSD7A
THEM6 THEM5 THSD7B THPO THEM4 THOC2 THRA THOC5 THUMPD3
